Human adenovirus 1 DBP
Homo sapiens, Enrichr library Virus-Host PPI P-HIPSTer 2020

Set type: human proteins that interact, or are predicted to interact, with a virus or viral protein
Resource: http://phipster.org/

Genes (29):
UBC, BAG3, TRIB3, YWHAG, YWHAE, H2AC4, CTNNB1, EGFR, GRB2, MSN, HSP90AB1, YWHAH, FN1, HSP90AA1, EP300, UBD, STAT1, YWHAQ, H2AC7, TCERG1, YWHAB, SFN, CDK2, H2BC21, SRC,
PRPF40A, CSNK2A1, YWHAZ, APP
